GO term: negative regulation of sister chromatid cohesion
Species: Canis lupus familiaris
Database: Gene Ontology annotations
Description: Any process that stops, prevents, or reduces the frequency, rate or extent of sister chromatid cohesion.
Identifier: GO:0045875
Synonyms: down regulation of sister chromatid cohesion; down-regulation of sister chromatid cohesion; downregulation of sister chromatid cohesion
Parent terms: is a regulation of sister chromatid cohesion; is a negative regulation of cell cycle process; is a negative regulation of chromosome organization
Regulates: negatively regulates sister chromatid cohesion
Aspect: biological process
Evidence codes: IEA electronic annotation

Genes annotated directly (1):
- WAPL (WAPL cohesin release factor): involved in, IEA
